Organism: Homo sapiens
Source: Harmonizome dataset COMPARTMENTS Curated Protein Localization Evidence Scores 2025
Set type: cellular component
Association: protein-cellular component associations by integrating evidence from manual literature curation
Measurement: association by literature curation

Genes (608):
PKD2L1, TACR2, TACR1, KIAA0586, FHDC1, PCDH11Y, GPR88, GPR83, NPFFR1, TACR3, RAB10, RABEP2, EHD3, SSNA1, GPR19, FLCN, AGBL4, AGBL2, ENKD1, PDZD7, TAS2R43, TUBB4B, NEDD9, CEP83, CCDC146,
FFAR4, PRCD, TBC1D30, TBC1D31, TMEM138, TUBB4A, SCLT1, CCDC61, IRGC, CDKL5, CCDC66, TBC1D7, PGAM4, PKHD1, EHD1, HDAC6, IL4I1, NEK8, CCSAP, USH1G, SPTBN5, MYO7A, SAXO1, PEX6, AURKA,
TULP3, ABHD2, PRLHR, AKAP4, ZMYND12, TBCC, CST11, P2RY1, WRAP73, HVCN1, CEP78, RRP7A, ERICH3, CT55, ODF2L, SLC26A8, TMEM237, CCDC88A, CIMIP2B, CUL3, AKAP14, PPEF2, ALPK1, DEFB1, RAB15,
CCR6, WBP2NL, QRICH2, OCRL, MAPK15, CEP126, CATSPERE, POC1A, CCDC34, PTPN23, TTLL6, USP9X, TUBA1A, POC1B, OXCT2, SSX2IP, DZIP1L, RABGAP1L, FAM161A, SEPTIN6, SEL1L2, UBXN10, CPLANE2, CBL, DYNLT4,
GALR2, GALR3, ERC1, CDK10, KISS1R, PTK2, LUZP1, SEPTIN12, CATSPERT, TTC29, RNF7, NPY2R, CATSPERZ, PACRG, KCNU1, ODAD2, TUB, SEPTIN4, CEP41, ENTR1, ARL3, RABL2B, RTTN, UMOD, DAAM1,
ROPN1B, CEP162, CEP164, CADPS2, CEP19, SNAP29, JADE1, CFAP65, DNAAF1, DCDC2C, TAPT1, RP1L1, ATP1B1, NME7, GUCY2F, RPGR, PDE6D, ATG16L1, CAMSAP2, TSSK6, CAMSAP3, IFT140, ARHGAP35, DCDC2, CDC45,
RAB3IP, TBATA, CFAP74, CC2D2A, STX3, CABS1, GNAT1, TTLL8, CATSPERQ, GUCY2D, PDZD2, ATP1B3, GNAT2, CEP290, HYAL3, IQCE, AMBRA1, CROCC, TTLL3, CCDC68, USP26, NME3, TCP11, CYLD, KIF2A,
KIF27, BSG, ATG14, CSNK1D, SLC26A6, SLC26A3, CFAP251, MROH2B, TSSK3, ATG7, CFAP410, SEPTIN7, TEDC1, TEDC2, SEPTIN9, BBOF1, DNAAF11, CILK1, CLXN, DYNC2I1, SEPTIN2, ODAD1, ATG5, RD3, GK2,
CFAP300, ROPN1L, PDE4C, GNGT1, TOGARAM1, GRK2, CYRIB, CFAP77, CFAP119, CFAP210, GUCA1ANB-GUCA1A, CIMAP3, SAXO4, CIMIP2C, CIMIP4, CIMIP2A, TEKTL1, DRC5, DRC9, DRC4, MOSMO, CFAP73, DNAI4, ODAD4, CABCOCO1,
CEP20, FLACC1, CFAP100, CFAP157, GARIN2, CFAP91, CFAP206, DRC10, VDAC2, BBIP1, BBS2, BBS4, PIK3C3, CATSPER4, CATSPER1, CATSPERD, TMEM231, TMEM17, PRKCA, RSPH14, BBS9, WDR35, AKAP3, CETN1, FSIP2,
GUCA1C, GUCA1B, GRXCR1, EFHB, GPR161, IFT22, MAP1LC3B, CFAP46, CFAP45, CFAP43, CNGA1, CNGA4, CCDC42, CCDC40, CDKL1, DYNLRB2, DYNLRB1, MAGI2, ARMC9, CEP89, SPA17, TNPO1, CCDC120, ATP2B4, GLI2,
GLI3, GLI1, CABYR, CEP131, OPN4, DNAL1, CNTRL, ENKUR, KIAA1549, SPEF1, FUZ, SPATA33, ARFGEF2, PDGFRA, ATXN10, TBC1D21, AK8, SPEF2, SUFU, HHIP, DYNLL1, TMEM107, DUSP21, TTC21B, TTBK2,
FANK1, MAP4, NHERF1, CFAP61, CFAP69, DCTN1, RPGRIP1, PRKAR1A, B9D2, PRKAR1B, DAW1, CIB2, MOK, CEP128, PIK3R4, MORN5, CEP170, DISC1, SLC9B2, ARL6, RAB8A, TPPP2, DLG5, SCNN1A, SMOX,
LYZL4, DYNLL2, HAVCR1, GRK4, GRK1, RSPH10B2, TCTN2, KIF3B, TCTN3, TCTN1, ULK3, GRK7, CEP250, SLC9B1, B9D1, BRWD1, TMEM67, CYS1, KIF3A, KIF3C, KIF9, KIF7, EFCAB9, EFCAB7, EFCAB6,
TEKT2, EFHC1, PRKACG, TEKT3, TEKT1, PRKACB, PCDH15, CSNK1A1, EFHC2, TEKT5, TEKT4, DYDC1, ODF2, RSPH10B, DRD1, DRD2, DRD5, CCDC181, DNAJB13, RAP1A, RAB28, TOPORS, CCDC172, TXNDC15, STRC,
TOMM20, DRC1, DZIP1, DHRS3, RHOD, SORD, TTC23, TSSK1B, PSMB4, MKS1, KIF19, KIF17, RSPH9, DNAH11, SPAG8, RSPH1, RSPH3, MLF1, ATP1A4, PRKAR2A, PRKAR2B, PTCH1, LYAR, LRRC23, CCDC178,
ABCA4, GABARAP, CFAP53, CFAP54, CCDC170, SPAG6, GLE1, DNAH5, WDR11, RIBC2, GPR157, CFAP126, ANXA1, DNAH1, GNB1, AHI1, PHYH, DNAH9, NAPEPLD, IFT43, SSX1, RIBC1, ADCY5, SPATA19, CDC14A,
INPP5E, DNAAF19, ODF1, TCP11X2, PROM1, IFT46, ADAMTSL4-AS2, ROPN1, LINC02610, DRC3, DNAI7, CFAP144, DLEC1, RILPL1, WDR19, RILPL2, KIFAP3, CIMAP1A, DRC8, CNGA2, SPACA9, HSPD1, DRC2, PGK2, OPN1MW3,
NEDD1, IFT70B, CFAP161, CFAP47, WHRN, CNGB1, TMEM232, ARL13A, MCHR1, SHANK3, NIN, SHANK2, FBF1, DYNC2I2, TTLL4, CIBAR1, MARK4, ADCY8, ODAD3, ARL13B, RRH, CATSPERB, IFT70A, TOGARAM2, DNAI3,
RSPH4A, IQUB, IFT81, IFT88, CIBAR2, DRC7, CNGB3, CPLANE1, IFT56, PCM1, TTLL13, PCARE, EVC, TMEM80, PJA2, IFT52, IFT57, CFAP20, DNALI1, SSTR3, OFD1, CC2D2B, LCA5L, POC5, LYZL6,
ADGB, OPN1LW, IFT172, INVS, MKKS, PKD1L1, CASK, OPN1SW, IFT54, CCDC63, IFT25, DNAH6, NME8, DNAH7, NME5, INTU, MNS1, TRPV4, DNHD1, GPR75-ASB3, CFAP58, CCDC39, NUDT19, DYNC2H1, SPACA5,
HYDIN, SPACA3, GNAQ, DNAH3, IFT122, IFT80, TTLL7, TTLL1, ANKS3, GNAT3, PROM2, WDR54, SAXO2, PNKD, FBXW8, TMEM216, IQCB1, DNAH2, CENPF, TTLL9, TTLL2, TTC8, IFT74, CFAP52, DNAH12,
TTLL11, TTLL10, NPHP4, NPHP1, CFAP36, BBS7, BBS5, BBS1, PKD1, TSGA10IP, LCA5, GNA11, CATSPERG, DNAH10, CD52, SPATA7, BEST2, SPATA4, FSCB, OPN3, PRKD2, DYNC2LI1, KNCN, WDPCP, RPGRIP1L,
DNAH14, DNAH17, ALPK3, IFT20, CFAP70, PDE6H, PDE6G, PDE6A, PDE6B, MAPRE2, PAFAH1B1, SPACA5B, CFAP221, RSPH6A, PRICKLE1, DNAH8, TSGA10, NPHP3, TULP1, IFT27, LRRC43, DNAI2, DNAI1, HYLS1, USH1C,
EVC2, CEP104, SPAG17, SPAG16, UNC119B, SLC24A4, TULP2, IFT38

Set: Cilium
A specialized eukaryotic organelle that consists of a filiform extrusion of the cell surface and of some cytoplasmic parts. Each cilium is largely bounded by an extrusion of the cytoplasmic (plasma) membrane, and contains a regular longitudinal array of microtubules, anchored to a basal body. (Gene Ontology, GO_0005929)
Link: http://amigo.geneontology.org/amigo/term/GO:0005929
